# Leber congenital amaurosis 15

Organism: Danio rerio
Source: Alliance of Genome Resources disease annotations
Evidence codes: IEA electronic annotation

A Leber congenital amaurosis that has material basis in mutation in the TULP1 gene on chromosome 6p21.3.

Associated genes (2):
- tulp1a (TUB like protein 1a): implicated via orthology, IEA based on TULP1 (Hsa)
- tulp1b (TUB like protein 1b): implicated via orthology, IEA based on TULP1 (Hsa)

Identifier: DOID:0110189
Synonyms: LCA15
Parent terms: is a autosomal recessive disease; is a Leber congenital amaurosis
